monocoumaroyl dicaffeoyl spermidine meta-hydroxylase activity
Arabidopsis thaliana, Gene Ontology annotations

Catalysis of the reaction: monocoumaroyl dicaffeoyl spermidine + NADPH + O2 = tricaffeoyl spermidine + NADP+ + H2O.

Identifier: GO:0072549
Parent terms: is a tri-(coumaroyl or caffeoyl) spermidine meta-hydroxylase activity
Aspect: molecular function
Evidence codes: IBA biological aspect of ancestor; IDA direct assay

Genes annotated directly (2):
- CYP98A8 (cytochrome P450, family 98, subfamily A, polypeptide 8): enables, IDA PMID:19779199
- CYP98A9 (cytochrome P450, family 98, subfamily A, polypeptide 9): enables, IDA PMID:19779199; IBA
